# ZIC1 (Zic family zinc finger 1)

Organism: Homo sapiens
Source: TFLink, small- and large-scale evidence

Targets (4):
BCL2L13 JUND EIF3M TLCD3A
